Disease: Congenital Heart Defects, Multiple Types, 3
Species: Homo sapiens
Database: Rat Genome Database disease ontology annotations
Identifier: DOID:9006911
Synonyms: CHTD3; congenital heart defects, multiple types, with cardiac rhythm and conduction disturbances
Parent terms: is a Congenital Heart Defects, Multiple Types
Evidence codes: IAGP association of genotype and phenotype

Genes annotated directly (1):
- CHEK2 (checkpoint kinase 2): IAGP from ClinVar PMID:21876083
